TERT-RMRP complex
Rattus norvegicus, Gene Ontology annotations

A ribonucleoprotein complex that has RNA-directed RNA polymerase (RdRP) activity, and is composed of telomerase reverse transcriptase (TERT) and the non-coding RNA component of mitochondrial RNA processing endoribonuclease (RMRP).

Identifier: GO:1990572
Synonyms: telomerase reverse transcriptase:RMRP RNA complex
Parent terms: is a RNA-directed RNA polymerase complex; is a ribonucleoprotein complex
Aspect: cellular component
Evidence codes: IEA electronic annotation; ISO sequence orthology

Genes annotated directly (1):
- Tert (telomerase reverse transcriptase): part of, IEA; ISO
